# Zfp3 (zinc finger protein 3)

Organism: Mus musculus
Source: DoRothEA, low-confidence levels D and E
Confidence scale: A (highest, curated) to E (lowest, predicted from motifs or co-expression)

Confidence E, positive mode of regulation (281):
6030458C11Rik, Abraxas2, Acad9, Adgra3, Ado, Aggf1, Alg1, Amer1, Ankef1, Ap3m1, Ap5m1, Ap5s1, Arid5a, Arv1, Asb7, Asb8, Aste1, Atxn7l3b, BC005537, Bcdin3d, Bkgd, Bora, Brpf3, Btrc, C330018D20Rik,
Ccdc142, Ccnj, Cept1, Champ1, Chrna10, Clcn3, Clk2, Cmtr2, Cnot11, Cog2, Coq9, Cpt2, Cstf1, Cstf2t, Ctr9, Cyp2r1, Dars2, Dbr1, Dcaf11, Dclre1a, Dctn5, Ddx52, Dgcr8, Dmac2l, Dnajc11,
Dnajc16, Dnajc28, Edc3, Edrf1, Ehhadh, Elac1, Ercc4, Exo5, Exoc8, Faim, Faiml, Fam217b, Fan1, Fancf, Fastkd3, Fitm2, Fut4, Gdpgp1, Gle1, Gpatch11, Gpn2, Gspt2, Gtf2e1, Gtf3c4, Harbi1,
Hif1an, Homez, Hyls1, Ift70a1, Ift70a2, Ift70b, Inip, Ints14, Jkamp, Jkampl, Jrk, Kat14, Kbtbd6, Kbtbd7, Kdm4a, Klhdc10, Klhl9, Kmt5b, Lcmt2, Lhx4, Lins1, Lyrm2, Mad2l1bp, Maff, Map10,
Mars2, Mccc2, Med1, Med18, Med23, Med7, Mettl13, Mief1, Mios, Mlycd, Mmachc, Mocs3, Mon1b, Mrm2, Mrpl35, Mrpl46, Mrps14, Mrps16, Mrps18c, Mrs2, Msantd4, Msl2, Mterf1a, Mterf1b, Mtif2,
Mtnap1, Mtres1, Napepld, Nat1, Nat2, Nat3, Ncbp3, Ndufaf1, Nif3l1, Nipal3, Nkapd1, Nme6, Nmnat1, Nudt13, Osgepl1, Oxsm, Palb2, Pars2, Pcbd2, Pdik1l, Pdpk1, Pex11b, Pggt1b, Phax, Pigbos1,
Pigm, Pigo, Plagl2, Plpp6, Polr1b, Polr3b, Prmt6, Prr14l, Ptcd2, Qtrt2, Rad17, Ralgapb, Ramac, Ranbp6, Rbm45, Rfwd3, Rgp1, Riox1, Rnft1, Rpl7l1, Rpp14, Rpp38, Sco1, Scyl3, Senp8,
Sfxn2, Sgpl1, Sike1, Sipa1l3, Slc25a20, Slc30a6, Slc38a7, Slc39a9, Smarcad1, Smcr8, Snx15, Socs6, Socs7, Sp1, Spata25, Spryd4, Srsf6, Stard7, Suox, Synj2bp, Taco1, Taf8, Tbcc, Tefm, Tfb2m,
Tfip11, Them4, Thumpd3, Tigd2, Timm21, Tirap, Tmem186, Tmem209, Tmem69, Trim13, Trim32, Trmt10c, Trmt5, Trub2, Tssk4, Ttc1, Twnk, Tyw2, Umps, Usp19, Usp30, Utp14a, Utp14b, Utp25, Vapb,
Vmac, Vps33a, Vps50, Wdcp, Wdr12, Wdr5b, Zbtb24, Zbtb3, Zbtb39, Zbtb6, Zc3h4, Zc3hc1, Zfp112, Zfp169, Zfp287, Zfp382, Zfp426, Zfp518b, Zfp551, Zfp558, Zfp59, Zfp60, Zfp605, Zfp607a, Zfp607b,
Zfp623, Zfp626, Zfp629, Zfp641, Zfp65, Zfp661, Zfp691, Zfp740, Zfp763, Zfp764, Zfp764l1, Zfp78, Zfp830, Zfp850, Zfp879, Zfp94, Zfp956, Zfy1, Zfy2, Zik1, Zkscan1, Zkscan2, Zkscan3, Zkscan4, Zkscan5,
Zscan20, Zscan25, Zscan29, Zswim1, Zswim3, Zxdc
